# nuclear migration involved in conjugation with cellular fusion

Organism: Candida albicans SC5314
Source: Gene Ontology annotations
Aspect: biological process
Evidence codes: IBA biological aspect of ancestor; IEA electronic annotation

The microtubule-based movement of nuclei towards one another as a prelude to karyogamy in organisms undergoing conjugation with cellular fusion.

Genes annotated directly (2):
- CAALFM_C111250WA (microtubule-binding protein): acts upstream of or within, IEA
- NIP100 (Nip100p): involved in, IBA

Identifier: GO:0000743
Synonyms: nuclear congression
Parent terms: is a nuclear migration along microtubule; part of conjugation with cellular fusion
